# serotonin receptor activity

Organism: Homo sapiens
Source: Harmonizome dataset GO Molecular Function Annotations 2015
Set type: molecular function

Combining with the biogenic amine serotonin and transmitting the signal across the membrane by activating an associated G-protein. Serotonin (5-hydroxytryptamine) is a neurotransmitter and hormone found in vertebrates and invertebrates. (Gene Ontology, GO_0004993)

Genes (17):
- HTR1A (5-hydroxytryptamine receptor 1A)
- HTR1B (5-hydroxytryptamine receptor 1B)
- HTR1D (5-hydroxytryptamine receptor 1D)
- HTR1E (5-hydroxytryptamine receptor 1E)
- HTR1F (5-hydroxytryptamine receptor 1F)
- HTR2A (5-hydroxytryptamine receptor 2A)
- HTR2B (5-hydroxytryptamine receptor 2B)
- HTR2C (5-hydroxytryptamine receptor 2C)
- HTR3A (5-hydroxytryptamine receptor 3A)
- HTR3B (5-hydroxytryptamine receptor 3B)
- HTR3C (5-hydroxytryptamine receptor 3C)
- HTR3D (5-hydroxytryptamine receptor 3D)
- HTR3E (5-hydroxytryptamine receptor 3E)
- HTR4 (5-hydroxytryptamine receptor 4)
- HTR5A (5-hydroxytryptamine receptor 5A)
- HTR6 (5-hydroxytryptamine receptor 6)
- HTR7 (5-hydroxytryptamine receptor 7)

Link: http://amigo.geneontology.org/amigo/term/GO:0004993
